# programmed necrotic cell death

Organism: Dictyostelium discoideum
Source: Gene Ontology annotations
Aspect: biological process
Evidence codes: IDA direct assay

A necrotic cell death process that results from the activation of endogenous cellular processes, such as signaling involving death domain receptors or Toll-like receptors.

Genes annotated directly (1):
- atg1 (ULK family protein kinase): involved in, IDA PMID:17150370

Identifier: GO:0097300
Synonyms: programmed cell death by necrosis
Parent terms: is a programmed cell death
